Curated Gene Ontology annotations of one organism
Evidence codes: ISS sequence or structural similarity

cytoskeleton (cellular component, GO:0005856)
- H8XWX9 (Beta-actin): located in, ISS

dense body (cellular component, GO:0097433)
- H8XWX9: located in, ISS

focal adhesion (cellular component, GO:0005925)
- H8XWX9: located in, ISS

plasma membrane (cellular component, GO:0005886)
- H8XWX9: located in, ISS

Organism: Epinephelus akaara
